ZNF696 (zinc finger protein 696)
Homo sapiens, ChEA3 tissue library, other lower GI

Content: genes co-expressed with the factor in samples of this tissue

Co-expressed genes (300):
FGF22 RP5-837O21.2 RP11-471G13.2 MRPS15P1 RP11-350D23.4 CTC-518B2.8 PRSS29P CYCSP5 CTD-2313J17.3 PYDC1 EIF1P7 DHX9P1 ACTL7B SNRPGP2 RP11-458F8.3 RPL5P17 RP11-346J10.3 CCNG1P1 LHFPL4 YTHDF2P1 CTC-454I21.3 INSYN1 EIF4A2P3 CROCCP1 RPL21P5
AC002985.3 LL0XNC01-221F2.2 ZIM3 CTD-2319I12.10 CNPY1 GNAQP1 RNF113B VPS26AP1 CTB-159G17.3 FRG1FP CSTL1 AC005262.4 MED30 RP11-567O18.1 RTBDN ANKRD20A8P GJD4 DCAF4L1 RPL39P5 AC083899.1 TUBA5P SP140L RP11-429P3.2 RPL37AP1 STX1B
HTR2A LDLRAD3 RP11-358L22.2 ZNF764 RP11-331F4.4 CLMB RP11-401L13.4 HRH4 CRLF2 RBFOX3 RPL12P35 HOXD9 RNASE10 CCNB3P1 COLGALT2 PHLDB3 AC069154.4 OLA1P2 DNM1P46 ABCB5 MAP4K2 RP11-566K11.2 NGF RPL5P34 LAG3
MPRIPP1 AC074141.3 C19orf18 SPRYD7 CLTCL1 ARB2A RP3-405J10.2 MEIS3P1 RP11-43P5.1 RP11-804M7.1 FAM216A C20orf144 AF146191.1 CPB1 RP11-14I17.1 BEST2 IFITM5 RP11-690G19.4 PMPCA NEUROD2 KIF7 FRS3 DADB-127H9.10 ATAD3C RP11-497H16.8
ZNF177 MTND1P9 LYAR BIN3 AC068044.1 NOS2P3 MAP3K7CL TCP10L FOSL1P1 RARRES2P4 CCDC54 ADM5 OPRPN SMAGP ANKRD30BP2 GP5 XTBD1 GP6 MYL5 BOP1 GCK CTD-2576F9.1 CCDC149 UBALD1 RP5-859M6.1
NUFIP1 ZNF786 GRM2 LIAS PTCHD1 RP5-1198O20.5 ZACN RPL10P14 RP11-578F21.2 RPS26P43 MTG2 RRS1 PROCR RPL4P3 RDH5 SLC22A11 BNIPL RP13-672B3.2 MGAT4EP COX10 SUMO3 DDIT3 RP11-58K22.2 BICRA IGHVII-23-1
GSTA9P AC008686.1 RP4-569D19.5 PPP1R1C HAGHL SMOX PDE6B PIGL RPL19P21 PARL AC074367.1 SVBP P3H4 RPS11P6 CCS RND2 SUN3 PRSS53 ZNF620 TIPIN AICDA TPT1P4 RP11-846F4.6 DDX31 ZNF599
TNFSF9 POLR1C MPO ZSCAN10 GPATCH11 SLC25A19 FKBPL GMEB1 RP11-624J6.2 RP11-12A20.7 RNF212 HGH1 IL3RA SH2D3C MAP7D3 PABIR3 RPF1 TEAD4 C1orf167 BPI NANOGNB AKR1B1 AC006011.4 REXO1L1P ZNF768
ARGFXP1 ZNF385B RP11-496D1.2 EFCAB5 FUOM SARNP CAPN12 ACTG1P9 RP11-298I3.5 FKRP XIRP2 OTOR MEI1 GFAP NUCLEOLINP1 TERF1P5 RPSAP51 RPL12P38 RP11-655M14.4 PSPN MTATP8P1 RP11-190A12.7 PNRC2P1 WWP1P1 ABITRAM
RPL23AP91 RP11-444J21.2 MTCO1P25 CXorf38 PFDN4 CLEC17A HMGB1P30 BNIP3P31 ZNF425 RP11-1081L13.3 RTL4 CAVIN3 MTND4LP30 THAP8 RP11-339B9.1 GPR153 CCL5 NUDCD2 PNMA8B HAUS7 PALM DHFR2 ACRBP PLAC9 RP11-89B16.2
CCDC61 CBX1P2 RP11-242C24.2 AC092718.1 ATP5MGL SNRNP27 KIN GVQW1 C1orf159 ZNF707 PRR14 CHRNB1 RAMP1 RP11-59H7.1 IFITM3 GRM6 NANOGNBP2 BCRP7 CES1P1 PUS3 FOXRED1 MAP1LC3A RP11-37J13.1 GGT5 SNX29P2
KLHL26 CHIC2 TTC3P1 RP11-613M10.8 CLEC18A WDR76 TSLIG2 COX6A1P3 RPL21P126 FBLL1 CCDC85B OR1J1 TMEM161A RPH3A SYCE2 MTATP6P2 CHEK2 GALK1 RIDA EEF1A1P42 AUNIP RNPC3 ZNF668 C3orf62 KRT8P15
